Organism: Drosophila melanogaster
Source: Gene Ontology annotations
Aspect: biological process
Evidence codes: IMP mutant phenotype

Genes annotated directly (1):
- Rab35 (Rab35): involved in, IMP PMID:28883443

Further genes annotated to more specific terms (33):
wls, Edem1, Rab23, Rab1, JhI-21, Hip14, tsr, Rab11, unc-104, Klp61F, Vps35, sona, Mgtor, sdt, dor, ru, rempA, CG6454, Klp64D, Ttd14, p53, mop, CG32069, AdipoR, RanBPM,
CG13409, S, Hrs, Akh, Nup154, teq, Abl, Crag

GO term: positive regulation of establishment of protein localization
Any process that activates or increases the frequency, rate or extent of establishment of protein localization.
Identifier: GO:1904951
Synonyms: positive regulation of establishment of protein localisation; positive regulation of protein positioning; positive regulation of protein recruitment; up regulation of establishment of protein localisation; up regulation of establishment of protein localization; up regulation of protein positioning
Parent terms: is a positive regulation of biological process; is a regulation of establishment of protein localization
Regulates: positively regulates establishment of protein localization
Child terms with annotated genes: positive regulation of protein transport (32); positive regulation of protein targeting to membrane (1)
